Organism: Xenopus tropicalis
Source: Gene Ontology annotations
Aspect: molecular function
Evidence codes: IBA biological aspect of ancestor; IEA electronic annotation

Genes annotated directly (1):
- stk11: enables, IEA

Genes annotated directly: enables, IBA (14):
- mob3b
- gprc5a (G protein-coupled receptor, class C, group 5, member A)
- mob1b
- mob3a
- gprc5cl2 (G protein-coupled receptor class C group 5 member C like gene 2)
- rgcc (regulator of cell cycle)
- epo (erythropoietin)
- mob1a
- mob3c
- mob2.2
- gprc5b (G protein-coupled receptor, class C, group 5, member B)
- rplp1 (ribosomal protein, large, P1)
- gprc5cl1 (G protein-coupled receptor class C group 5 member C like gene 1)
- mob2

Further genes annotated to more specific terms (35):
- igf3 (insulin-like growth factor 3)
- fam20a (family with sequence similarity 20 member A)
- ccnt1 (cyclin T1)
- strada
- igf2 (insulin like growth factor 2)
- etaa1
- ccnt2 (cyclin T2)
- dele1 (DAP3 binding cell death enhancer 1)
- dbf4 (DBF4 zinc finger)
- samd15 (sterile alpha motif domain containing 15)
- cdk5r2
- cdk5r1
- alkal2 (ALK and LTK ligand 2)
- ccny (cyclin Y)
- cks1b
- dbf4b (DBF4 zinc finger B)
- fam20a.2 (family with sequence similarity 20 member A gene 2)
- stradb
- tpx2 (TPX2, microtubule-associated)
- rhebl1 (RHEB like 1)
- agrn (agrin)
- alkal1 (ALK and LTK ligand 1)
- ccnyl1 (cyclin Y like 1)
- parp16 (poly(ADP-ribose) polymerase family member 16)
- mnat1
- rheb (Ras homolog, mTORC1 binding)
- cab39 (calcium binding protein 39)
- nrg1 (neuregulin 1)
- parp8 (poly(ADP-ribose) polymerase family member 8)
- grm5 (glutamate receptor, metabotropic 5)
- LOC100498128
- cab39l (calcium binding protein 39 like)
- afap1l2 (actin filament associated protein 1 like 2)
- ccnk (cyclin K)
- parp6 (poly(ADP-ribose) polymerase family member 6)

GO term: protein kinase activator activity
Binds to and increases the activity of a protein kinase, an enzyme which phosphorylates a protein.
Identifier: GO:0030295
Parent terms: is a kinase activator activity; is a protein kinase regulator activity
Child terms with annotated genes: protein tyrosine kinase activator activity (6); protein serine/threonine kinase activator activity (29)
